Organism: Homo sapiens
Source: Harmonizome dataset Biocarta Pathways
Set type: pathway
Association: protein-pathway associations from curated pathways
Measurement: association by literature curation

Genes (7):
- CDK1 (cyclin dependent kinase 1)
- MYT1 (myelin transcription factor 1)
- YWHAH (tyrosine 3-monooxygenase/tryptophan 5-monooxygenase activation protein eta)
- ATM (ATM serine/threonine kinase)
- CHEK1 (checkpoint kinase 1)
- RASGRF1 (Ras protein specific guanine nucleotide releasing factor 1)
- WEE1 (WEE1 G2 checkpoint kinase)

Gene set: cdc25 and chk1 regulatory pathway in response to dna damage
Link: http://cgap.nci.nih.gov/Pathways/BioCarta/h_cdc25Pathway
